microRNA set: mir-503
Organism: Homo sapiens
Source: miEAA, miRBase Family precursor

microRNAs (1):
- hsa-mir-503
